Compound: APP-201-533
Species: Homo sapiens
Database: Probes & Drugs

Targets (6):
- PDE3A (phosphodiesterase 3A): biochemical pActivity 4.75
- PDE3B (phosphodiesterase 3B): biochemical pActivity 4.75
- PDE4A (phosphodiesterase 4A): biochemical pActivity 4.75
- PDE4B (phosphodiesterase 4B): biochemical pActivity 4.75
- PDE4C (phosphodiesterase 4C): biochemical pActivity 4.75
- PDE4D (phosphodiesterase 4D): biochemical pActivity 4.75
